familial erythrocytosis 5
Xenopus tropicalis, Alliance of Genome Resources disease annotations

A primary polycythemia characterized by autosomal dominant inheritance that has material basis in heterozygous mutation in the EPO gene on chromosome 7q21.

Identifier: DOID:0080290
Synonyms: ECYT5
Parent terms: is a autosomal dominant disease; is a primary polycythemia
Evidence codes: IEA electronic annotation

Associated genes (1):
- epo (erythropoietin): implicated via orthology, IEA based on EPO (Hsa)
